ZNF133 (zinc finger protein 133)
Homo sapiens, ChEA3 tissue library, circulatory

Content: genes co-expressed with the factor in samples of this tissue

Co-expressed genes (300):
MYL5, QRICH2, HEXIM2, JMJD4, TMEM101, NFKBIL1, GEMIN8, KLC4, NADSYN1, DNAL4, TBC1D29P, TCFL5, MIB2, TCAF1P1, MOB2, HMGCL, MAFIP, ZNF691, OSBPL5, APBA3, GOLGA8O, SNX32, YPEL4, PPP1R3F, TRIM35,
ACOT8, TEKT4, SPAG4, TMEM265, KATNIP, CYB5D2, VPS37D, CLXN, ZNF497, TMEM121, VPS16, ZNF324B, GPT, CYP2D6, ZNF862, APBB1, DNALI1, IFT140, ADAMTS13, ZNF79, B9D1, ZNF425, PRH1-PRR4, PMS2P3, TBC1D3P5,
TEKT4P2, MPI, PRPF40B, ZNF839, TMEM187, MKS1, KYAT1, ZNF547, KIF28P, AC009237.8, RPS2P32, C2orf42, NEURL4, DPCD, IFT172, HPS4, PELI3, MARCHF2, LRRC75B, FNDC11, ACSF2, INO80B, ANKRD24, AL513122.1, ZNF771,
GPR153, ANKS3, PAOX, WDR25, ALKBH4, HAGHL, ZNF343, TSNAX-DISC1, YJU2B, CDRT4, ZNF71, GRID2IP, RP11-178C3.8, BBS1, DCDC2B, CTD-3138B18.4, HS1BP3, IMPDH1P10, TG, HCFC1R1, PCDHGC4, FCHSD1, LMAN2, BSCL2, GOLGA2P7,
ZNF526, NTPCR, RP11-98J23.2, TMEM42, RBM14-RBM4, PCSK4, SLC26A1, TRIM3, METTL25B, ITPKC, DHPS, CYP2T1P, CPLANE2, SH3GL1P2, PTCHD3P1, NAT9, BOLA1, ZNF324, LINC03124, EXD3, PLA2G6, ORAI3, TMEM234, RETREG3, RP11-216L13.17,
GLIPR1L1, IFITM5, STN1, ALOX12, PFKL, TAS1R3, ZNF132, OXLD1, HSD17B1P1, ST6GALNAC6, EIF3G, COQ8B, DNAH1, PPP1R37, RP11-113D6.10, DAPK3, RP11-45M22.4, PBXIP1, ZNF446, IFT27, GOLGA3, STK36, STX16-NPEPL1, HEMK1, KLHL22,
CLK3, MPST, RP13-128O4.3, RP11-927P21.7, SPATA25, IRF2BP1, ZSCAN20, PRRT3, TUT1, TRPT1, SCNN1D, TRIM46, NFATC4, ODAD1, ZNF581, ME3, RP4-800G7.2, FARS2, RFLNA, TBC1D3B, AC145212.1, CH17-13I23.3, ZDHHC1, APBA2, HSD11B1L,
FAM86MP, HDAC11, FIBP, VILL, HPS6, PHOSPHO1, WBP1LP2, CARD9, ACTL10, TSSC4, PPP1R26, EVA1B, GATB, NYAP1, FAM86B1, THOC5, RP11-100G15.7, NMRAL1, LAMB2, SLC35G6, EVC2, PPM1M, TSNAXIP1, LRRC27, ZNF747,
DRG2, RP11-434D2.10, ZNF205, TMX2-CTNND1, ANGPTL4, YIPF2, CCS, MTCL1, PGLS, CTB-50L17.10, CHAD, GNRHR2P1, PLCH2, RP11-298A10.2, F8A2, TBC1D22A, SDHAP3, DVL2, TTLL1, DOC2GP, TMEM9, ZNF783, NEURL2, RP11-1212A22.1, SERHL2,
CCDC188, ULK4, SNAP47, CCDC154, DNASE1L2, RFNG, KRT19, CUL9, PRMT7, COPG1, CTD-2135J3.4, GSTT1, DGKQ, YIF1A, PLPPR3, PLCD1, CFAP57, RRAGB, CTD-2339M3.1, PIH1D1, PCDHGB4, AC018755.16, TSSK6, AC004754.3, FBXL8,
MAP3K12, GRHPR, TMCC2, AHNAK2, SHF, RP11-302M6.4, MZF1, GALK1, RP11-599B13.6, ASAP3, PDLIM4, KRTAP5-2, KCNV2, TMEM43, TEKTIP1, PEX6, MIEF2, DNAAF19, STK16, DRC4, ARPC4-TTLL3, FER1L4, ZNF18, OPRL1, HBQ1,
FBXW5, CCDC102A, RP11-514P8.6, POLR3D, POMT1, C11orf91, FLYWCH2, B4GAT1, CEP164, GSTP1, CDC42EP5, TIGD5, POLL, MST1, RP11-322E11.6, GPR108, SDCBP2, ZBTB48, THTPA, ZNF517, LBX2, LRPAP1, NBAS, AARS2, SEC13
